Gene list: PMC8020666-pnas.2015855118.sd11.xlsx-LPS strongerResponse-Macaque IRF6
Species: Homo sapiens
Database: Enrichr library Rummagene transcription factors
Study: PMC8020666
Set type: gene sets mined from supplementary tables of open-access papers
Resource: https://rummagene.com/

Genes (522):
A2M, AAGAB, ABCA6, ABCC4, ABI1, ACKR3, ACOT8, ACP2, ACSL1, ACSS1, ACTN3, ADAM23, ADAM28, ADAMTS10, ADCY9, ADGRA2, ADGRB2, ADGRE2, ADGRE5, ADGRG1, ADGRG3, ADK, AFF3, AGFG2, AGTRAP,
AIFM2, AIM2, AKT3, ALCAM, ALDH1A1, ALDH2, AMPD2, AMPD3, ANKDD1B, ANKH, ANKUB1, ANXA3, AP2S1, AP3S2, APBA2, APBB2, APOA2, ARHGAP15, ARHGAP21, ARL8A, ARL8B, ARSG, ATF7, ATG2A, ATOX1,
ATP1A3, ATP5PF, ATP6AP2, ATP6V0C, ATP6V0D1, ATP6V0E1, ATP8B2, ATPAF2, BACH2, BCAP29, BCAS3, BLTP1, BLVRB, BMPR1B, BPI, BTBD2, BTG2, C1QA, C1QB, C1QC, CA11, CAMK4, CARD11, CARMIL3, CATSPERG,
CAVIN2, CCL27, CCNF, CD37, CD68, CD72, CD79A, CD80, CD93, CD99L2, CDA, CDC26, CDC34, CEACAM19, CENPE, CEP78, CEPT1, CFAP46, CFAP92, CFD, CFDP1, CHAC2, CHIT1, CHRD, CIAO2B,
CLDN12, CLEC10A, CLIC5, CLSTN1, CMAS, CMSS1, CNTNAP1, COL11A1, COL5A3, COPS7A, CORO1C, COX17, COX19, CP, CPVL, CR1, CR1L, CRIM1, CSAD, CSGALNACT1, CTSA, CTSH, CTSL, CTSV, CYB561D2,
CYB5B, CYB5R3, CYP4F22, CYSLTR1, DAAM1, DAGLB, DCAF11, DCTN2, DENND5B, DIAPH2, DLL4, DMPK, DNAJA3, DNASE1L1, DNM3, DNTT, DOCK2, DRAM2, DYNC1LI1, DYNLL1, DYSF, EFCAB12, EFCC1, EHBP1, EIF1AD,
EIF3E, EIF3F, ELMO1, EMC7, ENPP4, ENPP5, EPHA4, EPHB2, EPN2, ETFRF1, EXOSC1, F5, FADS3, FAM117A, FAM149A, FAM193A, FBRSL1, FBXW9, FCER1A, FCER1G, FCMR, FER1L6, FGGY, FLVCR2, FMN1,
FN1, FRMD7, FRY, GADD45A, GALNT2, GALNT3, GALT, GAS2, GAS2L1, GATA3, GFRA2, GFRA3, GLIS3, GLMP, GNAI1, GNAI2, GNAO1, GNAS, GNPDA1, GNS, GPR153, GRAP2, GRK5, GRPEL1, GYG1,
HDDC3, HIBADH, HK3, HLA-DOB, HMOX1, HOPX, HSBP1, HSPA12A, HTRA1, ICAM2, IGSF6, IL11RA, IL24, IL2RA, IL5RA, IL7R, INTS6L, ITFG2, ITGB7, JAKMIP2, JAM3, JAZF1, JTB, KCNH3, KCNJ15,
KCNMB4, KCNQ4, KCNQ5, KEL, KHK, KIAA0040, KIFC3, KLRB1, KLRG1, KSR2, KY, LAGE3, LAX1, LDB2, LDHA, LOXHD1, LRMDA, LRP8, LRRN3, LSM1, LYPLA2, LYSMD1, LYZ, MACF1, MAN1C1,
MAP2K6, MAP3K19, MAPRE2, MATK, MCAT, MCEMP1, MCF2L, MCUB, MEA1, MGAM, MICOS13, MIEN1, MMP9, MN1, MNDA, MOB3B, MROH7, MRPS23, MS4A1, MSI2, MSRB3, MTMR14, MTURN, MUC19, MYO1G,
MYRF, NCALD, NCLN, NDRG1, NDUFAF6, NDUFC2, NDUFC2-KCTD14, NEDD9, NEO1, NEU1, NFE2L1, NID2, NINJ2, NIPSNAP1, NOX1, NPC2, NPR3, NR1D2, NR1I3, NR3C2, NRP1, NT5E, NT5M, NUP210, OBSCN,
OBSL1, OR6N1, OSBPL10, OSBPL5, OTOG, P2RX4, P2RY2, P4HA2, PADI2, PAK1, PAPSS2, PARVB, PATJ, PCBD1, PCDH1, PCGF1, PDGFD, PDPN, PDZD2, PER3, PFDN6, PFKL, PHLPP1, PI16, PI4K2A,
PICALM, PIP4K2A, PITPNC1, PLA1A, PLA2G7, PLCB1, PLCB2, PLCB3, PLD1, PMEL, PODXL2, POGZ, PPFIA2, PPIC, PPP5C, PRB1, PRB2, PRB3, PRB4, PRH1, PRH2, PRKCB, PRR12, PRRT2, PSMA7,
PSMD11, PSMD5, PSMD9, PTGIR, PTPN13, PTPRS, PTPRT, PUS3, PXN, PYHIN1, QPCT, RAB13, RAB27B, RAB31, RAB3C, RAD23B, RAP1GAP2, RAPGEF1, RARS2, RBM17, RBPJ, RCAN1, RELT, RGL3, RGS16,
RGS3, RGS6, RHOBTB2, RMDN3, RNF13, RNF139, RNGTT, RNH1, ROR2, RPL15, RPS6KA2, RRAGC, RRAS, RXRG, RYR2, SAMD3, SAP130, SBF2, SCAMP3, SCN1B, SELL, SELP, SEMA4C, SEMA6D, SEPTIN3,
SERPINE2, SERPINF2, SEZ6, SH2D1B, SH3KBP1, SH3PXD2B, SHCBP1, SIRPB1, SIRPG, SKAP1, SLAMF1, SLC16A10, SLC22A4, SLC25A1, SLC25A27, SLC26A11, SLC27A3, SLC41A3, SLC45A3, SLC46A3, SLC52A1, SLC52A2, SLC66A1, SLC6A16, SLCO3A1,
SMPD3, SMPDL3A, SMPDL3B, SMYD2, SNED1, SNX10, SOCS2, SOX13, SPINK2, SPNS3, SRPK3, SRR, STEAP1, STEAP1B, STEAP2, STEAP3, STRIP2, SUGT1, SUN1, SUSD6, SYNE1, TAF12, TAFA5, TARBP1, TBX21,
TCIRG1, TDRD6, TEDC2, TESK1, TET3, TEX30, TFCP2L1, THY1, TKTL1, TLCD3A, TLE1, TLE5, TM2D2, TM9SF1, TMBIM1, TMED1, TMEM115, TMEM150B, TMEM154, TMEM182, TMEM208, TMEM212, TMEM216, TMEM50B, TMEM64,
TMEM65, TMOD1, TNFRSF8, TNS2, TNS3, TOMM40L, TOX2, TPM2, TREML1, TRIM47, TRPM2, TSFM, TSPAN32, TSPAN4, TTC7B, TTLL3, TTLL5, TUBA1C, TXN, TXNDC17, TYMP, UBE2L3, UBE2L5, UBE2Q1, UBXN8,
UCHL3, VCL, VDR, VIM, VMA12, VPS26A, VPS8, VPS9D1, VSIG1, WBP1, WDR18, WNK2, YARS1, YTHDC1, ZC3H14, ZDHHC14, ZDHHC4, ZDHHC9, ZMYND11, ZNF22, ZNF827, ZNF831
